Set: hsa-miR-4664-3p
Species: Homo sapiens
Database: Harmonizome dataset TargetScan Predicted Nonconserved microRNA Targets
Link: http://www.targetscan.org/cgi-bin/targetscan/vert_70/targetscan.cgi?mirg=hsa-miR-4664-3p
Set type: microRNA
Association: target gene-microRNA associations predicted using nonconserved miRNA seed sequences
Measurement: association by computational motif search

Genes (55):
- HECTD3 (HECT domain E3 ubiquitin protein ligase 3)
- CNTN4 (contactin 4)
- LINC02694 (long independently transcribed non-coding RNA 2694)
- UBE2V1 (ubiquitin conjugating enzyme E2 V1)
- ASXL3 (ASXL transcriptional regulator 3)
- PEDS1-UBE2V1 (PEDS1-UBE2V1 readthrough)
- NCOA4 (nuclear receptor coactivator 4)
- ZBTB10 (zinc finger and BTB domain containing 10)
- TBCE (tubulin folding cofactor E)
- TRIP13 (thyroid hormone receptor interactor 13)
- IFFO2 (intermediate filament family orphan 2)
- YAP1 (Yes1 associated transcriptional regulator)
- ADGRE2 (adhesion G protein-coupled receptor E2)
- AGK (acylglycerol kinase)
- ELF5 (E74 like ETS transcription factor 5)
- GBGT1 (globoside alpha-1,3-N-acetylgalactosaminyltransferase 1 (FORS blood group))
- CEP63 (centrosomal protein 63)
- LSM5 (LSM5 homolog, U6 small nuclear RNA and mRNA degradation associated)
- SOX14 (SRY-box transcription factor 14)
- MAPDA (N6-Methyl-AMP deaminase)
- MOB3A (MOB kinase activator 3A)
- C5 (complement C5)
- CCNF (cyclin F)
- VGF (VGF nerve growth factor inducible)
- ZNF317 (zinc finger protein 317)
- GRIA4 (glutamate ionotropic receptor AMPA type subunit 4)
- MN1 (MN1 proto-oncogene, transcriptional regulator)
- TRAPPC11 (trafficking protein particle complex subunit 11)
- WDR5 (WD repeat domain 5)
- CAMKK2 (calcium/calmodulin dependent protein kinase kinase 2)
- CCDC3 (coiled-coil domain containing 3)
- TTLL4 (tubulin tyrosine ligase like 4)
- ZNF609 (zinc finger protein 609)
- ACSS2 (acyl-CoA synthetase short chain family member 2)
- LRPAP1 (LDL receptor related protein associated protein 1)
- WIPI1 (WD repeat domain, phosphoinositide interacting 1)
- PABIR1 (PP2A Aalpha (PPP2R1A) and B55A (PPP2R2A) interacting phosphatase regulator 1)
- ZNF605 (zinc finger protein 605)
- CACNA2D4 (calcium voltage-gated channel auxiliary subunit alpha2delta 4)
- C19orf53 (chromosome 19 open reading frame 53)
- TMCO4 (transmembrane and coiled-coil domains 4)
- SPTBN4 (spectrin beta, non-erythrocytic 4)
- POTEE (POTE ankyrin domain family member E)
- FTSJ1 (FtsJ RNA 2'-O-methyltransferase 1)
- SNX29 (sorting nexin 29)
- ERCC6L2 (ERCC excision repair 6 like 2)
- USP25 (ubiquitin specific peptidase 25)
- ARHGAP35 (Rho GTPase activating protein 35)
- INSIG1 (insulin induced gene 1)
- EFHC1 (EF-hand domain containing 1)
- TSN (translin)
- GHSR (growth hormone secretagogue receptor)
- ZBED1 (zinc finger BED-type containing 1)
- RASGRF1 (Ras protein specific guanine nucleotide releasing factor 1)
- ZFC3H1 (zinc finger C3H1-type containing)
